Mydriasis
Rattus norvegicus, Rat Genome Database disease ontology annotations

Dilation of pupils to greater than 6 mm combined with failure of the pupils to constrict when stimulated with light. This condition may occur due to injury of the pupillary fibers in the oculomotor nerve, in acute angle-closure glaucoma, and in ADIE SYNDROME.

Identifier: DOID:9007554
Parent terms: is a pupil disease
Child terms with annotated genes: Congenital Mydriasis (2)
Evidence codes: ISO sequence orthology

Genes annotated directly (2):
- Gabrg2 (gamma-aminobutyric acid type A receptor subunit gamma 2): ISO from ClinVar PMID:25741868
- Myh11 (myosin heavy chain 11): ISO from ClinVar PMID:31044419

Further genes annotated to more specific terms (2):
- Acta2 (actin alpha 2, smooth muscle)
- Itpr1 (inositol 1,4,5-trisphosphate receptor, type 1)
